Organism: Gallus gallus
Source: Gene Ontology annotations
Aspect: biological process
Evidence codes: IBA biological aspect of ancestor; IEA electronic annotation

Genes annotated directly (2):
- SYCP1 (synaptonemal complex protein 1): involved in, IBA
- SPATA22 (spermatogenesis associated 22): involved in, IEA

GO term: meiotic DNA repair synthesis
During meiosis, the synthesis of DNA proceeding from the broken 3' single-strand DNA end that uses the homologous intact duplex as the template.
Identifier: GO:0000711
Parent terms: is a DNA synthesis involved in DNA repair; is a meiosis I cell cycle process
